Disease: neurodevelopmental disorder with hypotonia, epilepsy, and absent speech
Species: Drosophila melanogaster
Database: Alliance of Genome Resources disease annotations
Description: An autosomal recessive intellectual developmental disorder characterized by infantile hypotonia, profoundly impaired motor and cognitive development, absent speech, and early-onset seizures that has material basis in homozygous or compound heterozygous mutation in the UNC13A gene on chromosome 19p13.
Identifier: DOID:0061252
Parent terms: is a autosomal recessive intellectual developmental disorder
Evidence codes: IEA electronic annotation

Associated genes (1):
- unc-13 (unc-13): implicated via orthology, IEA based on UNC13A (Hsa)
